actin filament severing
Schizosaccharomyces pombe, Gene Ontology annotations

The process in which an actin filament is broken down into smaller filaments.

Identifier: GO:0051014
Synonyms: F-actin severing
Parent terms: is a actin filament-based process
Child terms with annotated genes: actin filament debranching (1)
Aspect: biological process
Evidence codes: IBA biological aspect of ancestor; IDA direct assay

Genes annotated directly (2):
- adf1 (cofilin): involved in, IDA PMID:20705466; IDA PMID:21642440; IBA
- aip1 (actin cortical patch component Aip1): involved in, IDA PMID:25451933

Further genes annotated to more specific terms (1):
- gmf1 (actin regulatory protein gmf1)
